Gene set: Human betaherpesvirus 7 DNA replication origin-binding helicase (gene: U73)
Species: Homo sapiens
Database: Enrichr library Virus-Host PPI P-HIPSTer 2020
Set type: human proteins that interact, or are predicted to interact, with a virus or viral protein
Resource: http://phipster.org/

Genes (17):
- BRCA1 (BRCA1 DNA repair associated)
- DDX1 (DEAD-box helicase 1)
- DDX3X (DEAD-box helicase 3 X-linked)
- DHX9 (DExH-box helicase 9)
- EIF4A3 (eukaryotic translation initiation factor 4A3)
- EIF4G3 (eukaryotic translation initiation factor 4 gamma 3)
- ELAVL1 (ELAV like RNA binding protein 1)
- ESR1 (estrogen receptor 1)
- GRB2 (growth factor receptor bound protein 2)
- MAGOH (mago homolog, exon junction complex subunit)
- PCNA (proliferating cell nuclear antigen)
- PDCD4 (programmed cell death 4)
- STAT3 (signal transducer and activator of transcription 3)
- VCP (valosin containing protein)
- YWHAG (tyrosine 3-monooxygenase/tryptophan 5-monooxygenase activation protein gamma)
- YWHAQ (tyrosine 3-monooxygenase/tryptophan 5-monooxygenase activation protein theta)
- YWHAZ (tyrosine 3-monooxygenase/tryptophan 5-monooxygenase activation protein zeta)
